Organism: Homo sapiens
Source: Harmonizome dataset HMDB Metabolites of Enzymes
Set type: metabolite
Association: protein-metabolite associations by manual literature curation
Measurement: association by literature curation

Genes (34):
- APOA1 (apolipoprotein A1)
- APOA4 (apolipoprotein A4)
- APOA5 (apolipoprotein A5)
- APOB (apolipoprotein B)
- APOC3 (apolipoprotein C3)
- APOE (apolipoprotein E)
- CD36 (CD36 molecule (CD36 blood group))
- CEL (carboxyl ester lipase)
- CES1 (carboxylesterase 1)
- CETP (cholesteryl ester transfer protein)
- CPT1A (carnitine palmitoyltransferase 1A)
- CPT1B (carnitine palmitoyltransferase 1B)
- CPT2 (carnitine palmitoyltransferase 2)
- DGAT1 (diacylglycerol O-acyltransferase 1)
- DGAT2 (diacylglycerol O-acyltransferase 2)
- LIPA (lipase A, lysosomal acid type)
- LIPC (lipase C, hepatic type)
- LIPE (lipase E, hormone sensitive type)
- LIPF (lipase F, gastric type)
- LIPG (lipase G, endothelial type)
- LPL (lipoprotein lipase)
- MGLL (monoglyceride lipase)
- MOGAT1 (monoacylglycerol O-acyltransferase 1)
- MOGAT2 (monoacylglycerol O-acyltransferase 2)
- MOGAT3 (monoacylglycerol O-acyltransferase 3)
- MTTP (microsomal triglyceride transfer protein)
- P4HB (prolyl 4-hydroxylase subunit beta)
- PLB1 (phospholipase B1)
- PNLIP (pancreatic lipase)
- PNLIPRP1 (pancreatic lipase related protein 1)
- PNLIPRP2 (pancreatic lipase related protein 2 (gene/pseudogene))
- PNPLA3 (patatin like domain 3, 1-acylglycerol-3-phosphate O-acyltransferase)
- PNPLA4 (patatin like domain 4, phospholipase and triacylglycerol lipase)
- SLC27A1 (solute carrier family 27 member 1)

Gene list: TG(22:1(13Z)/22:6(4Z,7Z,10Z,13Z,16Z,19Z)/24:1(15Z))
Link: http://www.hmdb.ca/metabolites/HMDB51885
